Organism: Homo sapiens
Source: Enrichr library PhenGenI Association 2021
Set type: genes mapped to variants associated with a trait
Resource: https://www.ncbi.nlm.nih.gov/gap/phegeni

Genes (24):
- ADTRP (androgen dependent TFPI regulating protein)
- ATXN3 (ataxin 3)
- BMP6 (bone morphogenetic protein 6)
- CKS1BP2 (CDC28 protein kinase regulatory subunit 1B pseudogene 2)
- FHIT (fragile histidine triad diadenosine triphosphatase)
- GRM7 (glutamate metabotropic receptor 7)
- JCAD (junctional cadherin 5 associated)
- KLHL26 (kelch like family member 26)
- LHX1 (LIM homeobox 1)
- LINC00707 (long intergenic non-protein coding RNA 707)
- LINC01163 (long independently transcribed non-coding RNA 1163)
- LRRC7 (leucine rich repeat containing 7)
- MKI67 (marker of proliferation Ki-67)
- MRM1 (mitochondrial rRNA methyltransferase 1)
- OR2AH1P (olfactory receptor family 2 subfamily AH member 1 pseudogene)
- OR9G1 (olfactory receptor family 9 subfamily G member 1)
- PAK1 (p21 (RAC1) activated kinase 1)
- RASGRF2 (Ras protein specific guanine nucleotide releasing factor 2)
- RNA5SP291 (RNA, 5S ribosomal pseudogene 291)
- SFMBT2 (Scm like with four mbt domains 2)
- SH3BP4 (SH3 domain binding protein 4)
- SMC2 (structural maintenance of chromosomes 2)
- SPATA13 (spermatogenesis associated 13)
- TXNDC16 (thioredoxin domain containing 16)

Gene list: Orofacial Cleft 1
